Organism: Homo sapiens
Source: Harmonizome dataset HMDB Metabolites of Enzymes
Set type: metabolite
Association: protein-metabolite associations by manual literature curation
Measurement: association by literature curation

Genes (34):
PNLIPRP1, APOB, CPT2, CES1, CPT1A, CD36, MTTP, APOC3, P4HB, DGAT1, APOA4, LPL, PLB1, APOE, CPT1B, MOGAT2, MOGAT3, CETP, PNLIPRP2, PNPLA3, LIPG, MGLL, APOA1, PNPLA4, LIPC,
SLC27A1, CEL, MOGAT1, LIPF, LIPA, LIPE, PNLIP, DGAT2, APOA5

Set: TG(16:1(9Z)/22:2(13Z,16Z)/20:4(8Z,11Z,14Z,17Z))
Link: http://www.hmdb.ca/metabolites/HMDB48870
